Organism: Canis lupus familiaris
Source: Gene Ontology annotations
Aspect: biological process
Evidence codes: IBA biological aspect of ancestor; IEA electronic annotation

Genes annotated directly (1):
- CARNS1: involved in, IEA; IBA

GO term: carnosine biosynthetic process
The chemical reactions and pathways resulting in the formation of the dipeptide beta-alanyl-L-histidine (carnosine).
Identifier: GO:0035499
Synonyms: carnosine anabolism; carnosine biosynthesis; carnosine formation; carnosine synthesis
Parent terms: is a amino acid biosynthetic process; is a carnosine metabolic process; is a carboxylic acid biosynthetic process
